TG(20:2n6/22:6(4Z,7Z,10Z,13Z,16Z,19Z)/22:5(7Z,10Z,13Z,16Z,19Z))
Homo sapiens, Harmonizome dataset HMDB Metabolites of Enzymes

Link: http://www.hmdb.ca/metabolites/HMDB53638
Set type: metabolite
Association: protein-metabolite associations by manual literature curation
Measurement: association by literature curation

Genes (34):
- P4HB (prolyl 4-hydroxylase subunit beta)
- MOGAT2 (monoacylglycerol O-acyltransferase 2)
- SLC27A1 (solute carrier family 27 member 1)
- MGLL (monoglyceride lipase)
- MTTP (microsomal triglyceride transfer protein)
- LIPE (lipase E, hormone sensitive type)
- APOB (apolipoprotein B)
- LIPC (lipase C, hepatic type)
- DGAT1 (diacylglycerol O-acyltransferase 1)
- APOA1 (apolipoprotein A1)
- LIPA (lipase A, lysosomal acid type)
- DGAT2 (diacylglycerol O-acyltransferase 2)
- APOE (apolipoprotein E)
- PLB1 (phospholipase B1)
- APOA4 (apolipoprotein A4)
- MOGAT3 (monoacylglycerol O-acyltransferase 3)
- APOC3 (apolipoprotein C3)
- PNPLA4 (patatin like domain 4, phospholipase and triacylglycerol lipase)
- CETP (cholesteryl ester transfer protein)
- CPT2 (carnitine palmitoyltransferase 2)
- APOA5 (apolipoprotein A5)
- LPL (lipoprotein lipase)
- CES1 (carboxylesterase 1)
- LIPG (lipase G, endothelial type)
- MOGAT1 (monoacylglycerol O-acyltransferase 1)
- CPT1A (carnitine palmitoyltransferase 1A)
- CEL (carboxyl ester lipase)
- LIPF (lipase F, gastric type)
- PNPLA3 (patatin like domain 3, 1-acylglycerol-3-phosphate O-acyltransferase)
- PNLIP (pancreatic lipase)
- PNLIPRP2 (pancreatic lipase related protein 2 (gene/pseudogene))
- PNLIPRP1 (pancreatic lipase related protein 1)
- CD36 (CD36 molecule (CD36 blood group))
- CPT1B (carnitine palmitoyltransferase 1B)
